SNAP receptor activity
Saccharomyces cerevisiae S288C, Gene Ontology annotations

Acting as a marker to identify a membrane and interacting selectively with one or more SNAREs on another membrane to mediate membrane fusion.

Identifier: GO:0005484
Synonyms: SNARE
Parent terms: is a protein-macromolecule adaptor activity; part of fusogenic activity
Aspect: molecular function
Evidence codes: IBA biological aspect of ancestor; IDA direct assay; IEA electronic annotation; IMP mutant phenotype; IPI physical interaction; ISA sequence alignment; ISM sequence model; ISS sequence or structural similarity

Genes annotated directly (24):
- BET1 (Bet1p): enables, IDA PMID:11001058; IMP PMID:3312234
- BOS1 (Bos1p): enables, IDA PMID:11001058; IEA; IBA
- GOS1 (Gos1p): enables, IDA PMID:11959998; IBA
- NYV1 (Nyv1p): enables, IDA PMID:19805279; IBA; IEA
- PEP12 (SNAP receptor PEP12): enables, IDA PMID:14981247; IMP PMID:8730101; IEA; IBA
- SEC20 (Sec20p): enables, IEA; IBA; ISM PMID:12853481; ISM PMID:12893879
- SEC22 (SNAP receptor SEC22): enables, IDA PMID:11001058; IPI with USE1 (has input USE1) PMID:12853481; IEA; IBA
- SEC9 (Sec9p): enables, IDA PMID:16339720; IBA; ISS PMID:7954793
- SED5 (t-SNARE syntaxin): enables, IDA PMID:11001058; IDA PMID:11959998; IEA; IBA
- SFT1 (Sft1p): enables, IDA PMID:11959998
- SNC1 (SNAP receptor SNC1): enables, IDA PMID:14981247; IBA; IEA
- SNC2 (SNAP receptor SNC2): enables, IDA PMID:14981247; IBA; IEA
- SPO20 (Spo20p): enables, IPI with SSO1 (has input SSO1) PMID:10924463; IBA; ISS PMID:9425151
- SSO1 (syntaxin): enables, IPI with SPO20 (has input SPO20) PMID:10924463; IDA PMID:16339720; IPI with SEC9 (has input SEC9) PMID:7954793; IEA; 1 more
- SSO2 (syntaxin): enables, IPI with SEC9 (has input SEC9) PMID:7954793; IEA; IBA
- SYN8 (syntaxin): enables, IDA PMID:12453154; IBA; IEA
- TLG1 (Tlg1p): enables, IDA PMID:14981247; IEA; IBA
- TLG2 (t-SNARE syntaxin TLG2): enables, IDA PMID:11739407; IEA; IBA
- UFE1 (Ufe1p): enables, IBA; ISA PMID:8612273
- USE1 (SNAP receptor USE1): enables, IMP PMID:12853481; IPI with SEC22 (has input SEC22) PMID:12853481; IBA
- VAM3 (SNAP receptor VAM3): enables, IDA PMID:17054985; IEA; IBA
- VAM7 (Vam7p): enables, IDA PMID:19805279; IBA
- VTI1 (v-SNARE protein VTI1): enables, IDA PMID:19805279; IEA; IBA
- YKT6 (palmitoyltransferase YKT6): enables, IDA PMID:11959998; IDA (part of autophagosome-lysosome fusion; occurs in autophagosome membrane) PMID:33025734; IBA; IEA
